CTD Gene-Chemical Interactions
Organism: Homo sapiens
Source: Harmonizome
Chemical-gene interactions curated from literature

## 2-(acetoxyamino)-1-methyl-6-phenylimidazo(4,5-b)pyridine
Genes: GSTA1, GSTP1

## N-(3-((2-ethyl-4-methyl-1H-imidazol-5-yl)methylene)-2-oxoindolin-5-yl)propiolamide
Genes: NEK2

## benzeneseleninic acid
Genes: XPA

## indoleacetic acid
Genes: AHR, ARNT, CAT

## rEV576 protein, tick
Genes: C3, C5, C9

## phenylsaligenin cyclic phosphate
Genes: ACHE, APEH, BCHE, PNPLA6, TGM2

## valyl-prolyl-aspartyl-prolyl-arginine
Genes: OPRM1

## Bongkrekic Acid
A tricarboxylic acid that is docosa-2,4,8,10,14,18,20-heptaenedioic acid substituted at positions 2 ,5 and 17 by methyl groups, at positions 6 by a methoxy group and at position 20 by a carboxymethyl group. (Chemical Entities of Biological Interest Ontology, CHEBI_77742)
Genes: IL24, SLC25A4

## 2-(4-(2-(3,4-dichlorophenyl)ethyl)phenylamino)benzoic acid
Genes: KCNH2

## Cardiac Glycosides
Genes: ATP1A2, POMC

## N-hydroxy-N'-(4-butyl-2-methylphenyl)formamidine
Genes: CYP4Z1, POMC

## 3-(5-(2-(1H-tetrazol-5-yl)phenyl)-2,3-dihydro-1H-inden-1-yl)-2-ethyl-5-isobutyl-7-methyl-3H-imidazo(4,5-b)pyridine
Genes: AGTR1, PPARG

## acid chrome blue K
Genes: ALB

## 13-cis-12-(3'-carboxyphenyl)retinoic acid
Genes: PLA2G2A

## acetylenedicarboxylic acid dimethyl ester
Genes: CASP3, PARP1, SPTAN1

## Polyglutamic Acid
Genes: HSPA8

## Taurolithocholic Acid
The bile acid taurine conjugate of lithocholic acid. (Chemical Entities of Biological Interest Ontology, CHEBI_36259)
Genes: ABCB11, CHRM3, SMAD3

## momordin II (Oleanolic Acid)
Genes: REN

## alanyl-4-methoxy-2-naphthylamide
Genes: ANPEP

## Hydroxymethylglutaryl-CoA Reductase Inhibitors
A compound that inhibits HMG-CoA reductases. Hydroxymethylglutaryl-CoA reductase inhibitors have been shown to lower directly cholesterol synthesis. The Enzyme Commission designation is EC 1.1.1.34 for the NADPH-dependent enzyme and EC 1.1.1.88 for an NADH-dependent enzyme. (Chemical Entities of Biological Interest Ontology, CHEBI_35664)
Genes: APOE, CYP2D6, HTR3B, HTR7

## agathic acid
Genes: TRPA1

## Azetidinecarboxylic Acid
A member of the class of azetidines that is azetidine substituted by at least one carboxy group at unspecified position. (Chemical Entities of Biological Interest Ontology, CHEBI_46891)
Genes: CRYAB, HSPB1

## acetyl-aspartyl-glutamyl-valyl-aspartic acid p-nitroanilide
Genes: CASP3

## allyl methyl disulfide
An organic disulfide having allyl and methyl as the two organic groups. (Chemical Entities of Biological Interest Ontology, CHEBI_6854)
Genes: CYP3A4

## di-n-butylphosphoric acid
Genes: TP53

## biphenylylacetic acid
Genes: IL1B, UGT1A10, UGT1A3, UGT1A7, UGT1A8

## 12-tungstophosphoric acid
Genes: XDH

## 15-hydroxy-11,12-epoxyeicosatrienoic acid
Genes: ALOX15

## 2-((3-((2-(4-chlorophenyl)-5-methyloxazol-4-yl)methoxy)benzyl)(methoxycarbonyl)amino)acetic acid
Genes: MB, TNNI2

## 4-methylcyclohexyl-1,6-dicarboxylic acid anhydride
Genes: CXCL8, IL4

